GO term: autophagic cell death
Species: Gallus gallus
Database: Gene Ontology annotations
Description: A form of programmed cell death that is accompanied by the formation of autophagosomes. Autophagic cell death is characterized by lack of chromatin condensation and massive vacuolization of the cytoplasm, with little or no uptake by phagocytic cells.
Identifier: GO:0048102
Synonyms: programmed cell death by macroautophagy
Parent terms: is a programmed cell death
Aspect: biological process
Evidence codes: IEA electronic annotation

Genes annotated directly (2):
- CDKN1B (cyclin dependent kinase inhibitor 1B): involved in, IEA
- TP53INP1 (tumor protein p53 inducible nuclear protein 1): involved in, IEA
